DIPK2A (Homo sapiens): relations recorded in curated interaction databases

DIPK2A interacts with ARL6IP4 (IntAct) [PMID 29666759]; BCAR1 (IntAct) [PMID 29666759]; BIRC2 (IntAct/BioGRID) [PMID 30561431]; C11orf98 (IntAct) [PMID 29666759]; CANX (BioGRID) [PMID 35271311]; CCL3 (BioGRID) [PMID 33961781]; CCT2 (IntAct) [PMID 29666759]; CCT3 (IntAct) [PMID 29666759]; CCT6A (IntAct) [PMID 29666759]; CDSN (BioGRID) [PMID 33961781]; CHRNA1 (BioGRID) [PMID 33961781]; CHRNA4 (BioGRID) [PMID 33961781]; CHRNA9 (BioGRID) [PMID 26186194]; CHRNB2 (BioGRID) [PMID 33961781]; CKAP4 (IntAct) [PMID 29666759]; COMTD1 (BioGRID) [PMID 33961781]; DDX41 (IntAct) [PMID 29666759]; ECEL1 (BioGRID) [PMID 33961781]; FOXA1 (BioGRID) [PMID 30572598]; GFAP (IntAct/BioGRID) [PMID 28514442]; GIGYF2 (IntAct) [PMID 29666759]; GNL3 (IntAct) [PMID 29666759]; GOLPH3 (IntAct/BioGRID) [PMID 26186194, 28514442, 33961781, 34473204]; GOLPH3L (IntAct/BioGRID) [PMID 26186194, 28514442, 33961781, 34473204]; GORASP2 (BioGRID) [PMID 35271311].
DIPK2A interacts with GP9 (BioGRID) [PMID 33961781]; GPR182 (BioGRID) [PMID 33961781]; HADHB (IntAct) [PMID 29666759]; HFE (BioGRID) [PMID 33961781]; HLA-C (BioGRID) [PMID 33961781]; HLA-G (BioGRID) [PMID 33961781]; HTR3C (BioGRID) [PMID 26186194]; KLRD1 (BioGRID) [PMID 33961781]; LDLRAD1 (BioGRID) [PMID 33961781]; LMBR1L (BioGRID) [PMID 31073040]; LRRC59 (IntAct) [PMID 29666759]; LY86 (BioGRID) [PMID 33961781]; MFN2 (BioGRID) [PMID 31251111]; MTDH (IntAct) [PMID 29666759]; NCEH1 (BioGRID) [PMID 33961781]; NOP16 (IntAct) [PMID 29666759]; PBXIP1 (BioGRID) [PMID 33961781]; PCYT1A (IntAct) [PMID 29666759]; PDIA6 (IntAct) [PMID 29666759]; PLD3 (BioGRID) [PMID 35007762]; PLD6 (BioGRID) [PMID 35007762]; PLEKHA4 (BioGRID) [PMID 31091453]; PRG2 (BioGRID) [PMID 33961781]; PRKN (BioGRID) [PMID 35256949]; RAB11FIP1 (IntAct) [PMID 29666759].
DIPK2A interacts with RAB11FIP5 (IntAct) [PMID 29666759]; RCC2 (IntAct) [PMID 29666759]; RNF123 (BioGRID) [PMID 26186194]; RPN1 (IntAct) [PMID 29666759]; RPS17 (IntAct) [PMID 29666759]; RPS18 (IntAct) [PMID 29666759]; RPS6 (IntAct) [PMID 29666759]; RYBP (IntAct) [PMID 34316702]; SBSN (BioGRID) [PMID 33961781]; SCAMP2 (IntAct) [PMID 29666759]; SCAMP3 (IntAct) [PMID 29666759]; SDF2L1 (BioGRID) [PMID 33961781]; SERPINA12 (BioGRID) [PMID 33961781]; SRRM2 (IntAct) [PMID 29666759]; ST14 (BioGRID) [PMID 33961781]; STX17 (BioGRID) [PMID 31251111]; TCOF1 (IntAct) [PMID 29666759]; TCP1 (IntAct) [PMID 29666759]; TGOLN2 (BioGRID) [PMID 35696571]; TMEM106A (BioGRID) [PMID 33961781]; TNFAIP3 (IntAct/BioGRID) [PMID 30561431]; TPTE (BioGRID) [PMID 27432908]; TRIM67 (BioGRID) [PMID 36215168]; TSPAN18 (BioGRID) [PMID 33961781]; VAMP7 (BioGRID) [PMID 31251111].
DIPK2A interacts with YBX1 (IntAct) [PMID 29666759]; ZACN (BioGRID) [PMID 33961781]; ZCCHC17 (IntAct) [PMID 29666759]; ZRANB1 (BioGRID) [PMID 35944360].